# Effector T(Teff) cell, Colorectum, Colorectal Cancer

Organism: Homo sapiens
Source: CellMarker 2.0
Tissue: Colorectum
Condition: Colorectal Cancer

Marker genes (2):
- CCR5 (C-C motif chemokine receptor 5): experiment (PMID 34017124)
- PDCD1 (programmed cell death 1): reported as PD1; experiment (PMID 34017124)

Cell Ontology: CL:0000911
Papers: Clonally expanded EOMES + Tr1-like cells in primary and metastatic tumors are associated with disease progression. Nature immunology 2021 (PMID 34017124)
